metal ion transport
Pseudomonas aeruginosa PAO1, Gene Ontology annotations

The directed movement of metal ions, any metal ion with an electric charge, into, out of or within a cell, or between cells, by means of some agent such as a transporter or pore.

Identifier: GO:0030001
Parent terms: is a monoatomic cation transport
Child terms with annotated genes: transition metal ion transport (69); potassium ion transport (16); sodium ion transport (24); calcium ion transport (3); magnesium ion transport (5)
Aspect: biological process
Evidence codes: IBA biological aspect of ancestor; IEA electronic annotation

Genes annotated directly (2):
- PA2435 (cation-transporting P-type ATPase): involved in, IBA; IEA
- PA3690 (metal-transporting P-type ATPase): involved in, IBA; IEA

Genes annotated directly: involved in, IEA (13):
PA4629, PA2407, cmaX, corA, PA1873, PA3920, PA5498, PA0809, PA4467, PA4334, PA2410, trkH, PA1549

Further genes annotated to more specific terms (103):
- bfrA (bacterioferritin)
- bfrB (bacterioferritin)
- ccmA (cytochrome c biogenesis ATP-binding export protein CcmA)
- ccmB (heme exporter protein CcmB)
- ccmC (heme exporter protein CcmC)
- ccmF (cytochrome c-type biogenesis protein CcmF)
- czcB (resistance-nodulation-cell division (RND) divalent metal cation efflux membrane fusion protein CzcB)
- fecA (Fe(III) dicitrate transporter FecA)
- femA (ferric-mycobactin receptor FemA)
- femI (ECF sigma factor FemI)
- fepB (iron-enterobactin transporter periplasmic binding protein)
- fepC (ferric enterobactin transporter FepC)
- fepD (ferric enterobactin transporter FepD)
- fepG (ferric enterobactin transporter FepG)
- fiuA (ferrichrome receptor FiuA)
- foxA (ferrioxamine receptor FoxA)
- fptA (Fe(III)-pyochelin outer membrane receptor)
- fpvA (ferripyoverdine receptor)
- fpvB (second ferric pyoverdine receptor FpvB)
- hasR (heme uptake outer membrane receptor HasR)
- kdpA (potassium-transporting ATPase subunit A)
- kdpB (potassium-transporting ATPase subunit B)
- kdpC (potassium-transporting ATPase subunit C)
- kdpF (potassium-transporting ATPase subunit F)
- kefB (glutathione-regulated potassium-efflux system protein KefB)
- kup (potassium transport system protein kup)
- mgtA (Mg(2+) transport ATPase)
- mgtE (Mg transporter MgtE)
- nhaB (Na(+)/H(+) antiporter NhaB)
- nhaP (Na+/H+ antiporter NhaP)
- nqrA (Na(+)-translocating NADH-quinone reductase subunit A)
- nqrB (Na(+)-translocating NADH-quinone reductase subunit B)
- nqrC (Na(+)-translocating NADH-quinone reductase subunit C)
- nqrD (Na(+)-translocating NADH-quinone reductase subunit D)
- nqrE (Na(+)-translocating NADH-quinone reductase subunit E)
- nqrF (Na(+)-translocating NADH-quinone reductase subunit F)
- oprC (copper transport outer membrane porin OprC)
- PA0151 (TonB-dependent receptor)
- PA0397 (cation efflux system protein)
- PA0434 (hypothetical protein)
- PA0781 (hypothetical protein)
- PA1054 (monovalent cation/H+ antiporter subunit A)
- PA1055 (monovalent cation/H+ antiporter subunit C)
- PA1056 (monovalent cation/H+ antiporter subunit D)
- PA1057 (monovalent cation/H+ antiporter subunit E)
- PA1058 (monovalent cation/H+ antiporter subunit F)
- PA1059 (monovalent cation/H+ antiporter subunit G)
- PA1190 (hypothetical protein)
- PA1297 (metal transporter)
- PA1302 (heme utilization protein)
- PA1322 (TonB-dependent receptor)
- PA1365 (siderophore receptor)
- PA1429 (cation-transporting P-type ATPase)
- PA1478 (heme exporter protein CcmD)
- PA1496 (potassium channel)
- PA1613 (hypothetical protein)
- PA1922 (TonB-dependent receptor)
- PA2033 (hypothetical protein)
- PA2135 (transporter)
- PA2252 (AGCS sodium/alanine/glycine symporter)
- PA2289 (hypothetical protein)
- PA2452
- PA2533 (sodium:alanine symporter)
- PA2604 (hypothetical protein)
- PA2910 (manganese efflux pump MntP)
- PA2911 (TonB-dependent receptor)
- PA2914 (ABC transporter permease)
- PA3233 (hypothetical protein)
- PA3268 (TonB-dependent receptor)
- PA3538 (ABC transporter ATP-binding protein)
- PA3573 (major facilitator superfamily transporter)
- PA3641 (amino acid permease)
- PA3660 (sodium/hydrogen antiporter)
- PA3739 (sodium/hydrogen antiporter)
- PA3839 (sodium:sulfate symporter)
- PA3851 (hypothetical protein)
- PA3963 (transporter)
- PA4136 (major facilitator superfamily transporter)
- PA4156 (TonB-dependent receptor)
- PA4358 (ferrous iron transporter B)
- PA4514 (iron transport outer membrane receptor)
- PA4532 (hypothetical protein)
- PA4675 (TonB-dependent receptor)
- PA4707 (ABC transporter permease)
- PA4709 (hemin degrading factor)
- PA4822 (hypothetical protein)
- PA4837 (hypothetical protein)
- PA4880 (bacterioferritin)
- PA4897 (hypothetical protein)
- PA5021 (sodium/hydrogen antiporter)
- PA5248 (hypothetical protein)
- PA5435 (pyruvate carboxylase subunit B)
- PA5473 (hypothetical protein)
- PA5518 (potassium efflux transporter)
- pfeA (ferric enterobactin receptor)
- phuR (heme/hemoglobin uptake outer membrane receptor PhuR)
- pirA (outer membrane receptor FepA)
- putP (sodium/proline symporter PutP)
- tonB
- tonB2 (transporter TonB)
- trkA (potassium transporter inner membrane associated protein)
- znuB (zinc ABC transporter permease)
- znuC (zinc transporter ZnuC)
